# regulation of mitotic cytokinesis

Organism: Candida albicans SC5314
Source: Gene Ontology annotations
Aspect: biological process
Evidence codes: IBA biological aspect of ancestor; IEA electronic annotation

Any process that modulates the frequency, rate or extent of mitotic cytokinesis.

Genes annotated directly (4):
- CAALFM_C204740CA (uncharacterized protein): involved in, IBA
- IPL1 (aurora kinase): acts upstream of or within, IEA
- CAALFM_C307110WA (uncharacterized protein): involved in, IBA
- CDC14 (phosphoprotein phosphatase): acts upstream of or within, IEA

Further genes annotated to more specific terms (13):
- CDC15 (serine/threonine protein kinase)
- CDC24 (Rho family guanine nucleotide exchange factor)
- CDC28 (cyclin-dependent serine/threonine-protein kinase)
- CDC5 (polo kinase)
- CMP1 (calcineurin catalytic subunit A)
- CST20 (mitogen-activated protein kinase kinase kinase kinase)
- DBF2 (serine/threonine-protein kinase)
- MKC1 (mitogen-activated serine/threonine-protein kinase)
- MOB1 (Mob1p)
- RGD1 (Rgd1p)
- RHO1 (Rho family GTPase)
- RIM15 (protein kinase)
- TEM1 (Ras family GTPase)

Identifier: GO:1902412
Synonyms: regulation of cytokinesis after mitosis
Parent terms: is a regulation of cytokinesis
Regulates: regulates mitotic cytokinesis
Child terms with annotated genes: negative regulation of mitotic cytokinesis (3); regulation of mitotic cytokinetic process (12); positive regulation of mitotic cytokinesis (10)
